Organism: Homo sapiens
Source: Harmonizome dataset GeneSigDB Published Gene Signatures
Set type: PubMedID
Association: gene-PubMedID associations by PubMedID of publication reporting gene signature
Measurement: association by data aggregation

Genes (81):
- ABCC3 (ATP binding cassette subfamily C member 3)
- AMOTL2 (angiomotin like 2)
- APLP1 (amyloid beta precursor like protein 1)
- ATP8B2 (ATPase phospholipid transporting 8B2)
- BEX4 (brain expressed X-linked 4)
- BMP2 (bone morphogenetic protein 2)
- C3 (complement C3)
- CAMK2N1 (calcium/calmodulin dependent protein kinase II inhibitor 1)
- CAPN13 (calpain 13)
- COL6A1 (collagen type VI alpha 1 chain)
- COXFA4L3 (cytochrome c oxidase associated subunit FA4L3)
- CTH (cystathionine gamma-lyase)
- DUSP10 (dual specificity phosphatase 10)
- ELF3 (E74 like ETS transcription factor 3)
- F11R (F11 receptor)
- FADS3 (fatty acid desaturase 3)
- FN1 (fibronectin 1)
- FTH1 (ferritin heavy chain 1)
- GABBR1 (gamma-aminobutyric acid type B receptor subunit 1)
- GAD1 (glutamate decarboxylase 1)
- GDF15 (growth differentiation factor 15)
- GLCCI1 (glucocorticoid induced 1)
- GOLGA8A (golgin A8 family member A)
- GOSR2 (golgi SNAP receptor complex member 2)
- HLA-B (major histocompatibility complex, class I, B)
- HLA-E (major histocompatibility complex, class I, E)
- IFI27 (interferon alpha inducible protein 27)
- IFITM1 (interferon induced transmembrane protein 1)
- IRF9 (interferon regulatory factor 9)
- JDP2 (Jun dimerization protein 2)
- KIF5C (kinesin family member 5C)
- KIFC2 (kinesin family member C2)
- KLK12 (kallikrein related peptidase 12)
- KRT34 (keratin 34)
- KRT75 (keratin 75)
- KYNU (kynureninase)
- L1CAM (L1 cell adhesion molecule)
- LAMB2 (laminin subunit beta 2)
- LAMB3 (laminin subunit beta 3)
- LCN2 (lipocalin 2)
- LGALS3BP (galectin 3 binding protein)
- MAP1B (microtubule associated protein 1B)
- MGAT4A (alpha-1,3-mannosyl-glycoprotein 4-beta-N-acetylglucosaminyltransferase A)
- MICAL1 (microtubule associated monooxygenase, calponin and LIM domain containing 1)
- MVP (major vault protein)
- MX1 (MX dynamin like GTPase 1)
- MYH14 (myosin heavy chain 14)
- NDRG1 (N-myc downstream regulated 1)
- NEDD9 (neural precursor cell expressed, developmentally down-regulated 9)
- NFKBIZ (NFKB inhibitor zeta)
- NTN4 (netrin 4)
- NUPR1 (nuclear protein 1, transcriptional regulator)
- OAS1 (2'-5'-oligoadenylate synthetase 1)
- P4HA2 (prolyl 4-hydroxylase subunit alpha 2)
- PDP1 (pyruvate dehydrogenase phosphatase catalytic subunit 1)
- PI3 (peptidase inhibitor 3)
- PIM1 (Pim-1 proto-oncogene, serine/threonine kinase)
- PLEKHB1 (pleckstrin homology domain containing B1)
- PPP1R12C (protein phosphatase 1 regulatory subunit 12C)
- PRSS22 (serine protease 22)
- RAB3B (RAB3B, member RAS oncogene family)
- RND3 (Rho family GTPase 3)
- S100A8 (S100 calcium binding protein A8)
- SAMD4A (sterile alpha motif domain containing 4A)
- SERPINE1 (serpin family E member 1)
- SESN2 (sestrin 2)
- SLC6A16 (solute carrier family 6 member 16)
- TBC1D3F (TBC1 domain family member 3F)
- TECTA (tectorin alpha)
- TGOLN2 (trans-golgi network protein 2)
- TMEM132A (transmembrane protein 132A)
- TNFAIP2 (TNF alpha induced protein 2)
- TP53INP1 (tumor protein p53 inducible nuclear protein 1)
- TPCN1 (two pore segment channel 1)
- TUBA1A (tubulin alpha 1a)
- TUBB2B (tubulin beta 2B class IIb)
- UGCG (UDP-glucose ceramide glucosyltransferase)
- VIM (vimentin)
- ZFYVE1 (zinc finger FYVE-type containing 1)
- ZNF432 (zinc finger protein 432)
- ZNF83 (zinc finger protein 83)

Set: 16357169-SuppTable2
Study: PMID:16357169
Link: http://genesigdb.org/genesigdb/signaturedetail.jsp?signatureId=16357169-SuppTable2
